# negative regulation of respiratory gaseous exchange (GO:1903941)

Organism: Mus musculus
Source: miEAA, GO Annotations indirect mature

microRNAs (11):
mmu-miR-132-3p, mmu-miR-669f-3p, mmu-miR-181a-5p, mmu-miR-30e-5p, mmu-miR-22-3p, mmu-miR-136-5p, mmu-miR-223-3p, mmu-miR-149-5p, mmu-miR-324-3p, mmu-miR-362-5p, mmu-miR-7b-5p
